amyotrophic
Homo sapiens, Harmonizome dataset GeneRIF Biological Term Annotations

Set type: biological term
Association: gene-biological term associations from literature-supported statements describing functions of genes
Measurement: association by literature curation

Genes (193):
KCNIP1 GRIA4 NEAT1 CHGB TIMP1 GRN DPP6 ADARB1 CHRNB4 GRIN3B SQSTM1 RNF19A APEX1 GZMB PINK1 SETX TXNRD1 TRPM2 TNFRSF1B RAB5A ANKRD1 SIRT2 HECW1 UBQLN2 GRIA1
HDAC1 DDIT3 SUSD2 CHCHD10 NRG1 KIFAP3 TFAM IGF1 ENG TNF MAPT SLC11A2 C19orf12 CP HIF1A VAPB GSTP1 GRM2 PABPC1 SNCA APP CHRNA3 POLDIP3 ELP3 FXN
RTN4 ZNF512B ABCB1 SRR ANKRD2 LOX HSF1 GLRA1 CHMP2B FIS1 PPARGC1A SIGMAR1 TNFRSF1A NOS1 ARHGEF28 VEGFB MET SLC1A2 SPG11 LOC643387 FLT1 FIG4 ALS2CL SLC6A6 ANG
GRIA2 HGF NFKB1 PIN1 UBQLN1 NIPA1 HDAC11 PFN1 CHRNA4 PGR FBXO32 GRM1 NEFH OPA1 IGFBP4 TIMP3 PARP1 P4HB GZMA EPO GRIA3 IGFBP3 FUS DPYSL3 HFE
C9orf72 PON3 SIRT1 SOD1 VPS54 PARK7 IGF1R ERBB4 MFN1 SMN2 DCTN1 IFNG LMNA CABIN1 BCL11A SCG2 BSG TMEM106B AR IDI2 GH1 ALS2 HNRNPA1 TARDBP VSNL1
PRPH ATL1 PLA2G4A MIR206 KCNA2 XRCC1 OPTN TP53 TREM2 SMN1 CCL2 HNRNPA3 PKN1 HNRNPA2B1 LRRK2 MIR338 CHGA ATXN2 HTT CYP27A1 AIFM1 NOTCH3 VCP IGFBP5 CCS
AKT3 MYBPH CNTF CASP3 IL13 UNC13A CACNA1S CAMK1G IDI1 MAP1B CCR2 DNM1L PON1 IL17A HDAC6 LAMC1 FGGY RBM45 ITIH4 RNASE2 SS18L1 CALR RRAD TNNT2 BTBD10
VEGFA DAO TERT HDAC4 CST3 APOE EQTN MMP9 NEFL HDAC2 ITPR2 TAF15 PON2 MMP2 VAPA VGF GPX3 CSPG4
